LEF1 (lymphoid enhancer binding factor 1)
Homo sapiens, ChEA3 tissue library, osteoblast

Content: genes co-expressed with the factor in samples of this tissue

Co-expressed genes (300):
UBAP2, FASN, PALB2, FPGS, VPS18, CCDC134, RBM19, MYBBP1A, NOP14, EIF3B, RCL1, DHX37, CLUH, TUBGCP2, RIOX1, ARHGEF18, SLC2A6, NONO, RPN1, H3-7, SPATA2L, TOP3A, EARS2, LRRC8E, IPO4,
CNDP2, ARHGEF26, SHPK, ARMC6, COPG1, PFAS, SF3B3, DDX54, HGS, RNF40, DARS2, CCDC22, ERCC2, SGTA, NPLOC4, POLDIP2, GLYCTK, VARS1, EIF4A1, COPA, RUNX3, SND1, MIPEP, TBL3, FARSA,
DNMT3B, ALG1, TFIP11, PES1, IFIT1B, TCF25, KATNB1, DIS3L2, EFTUD2, GOSR2, MLPH, HPCAL1, ATAD3A, ABCF2, NOC2L, AP1B1, TRIM11, PPIB, BIN1, TRPC4AP, BOP1, GCN1, ACO2, DDX28, BRPF1,
KIF13B, RP11-598P20.3, DNAJC11, XYLB, DDB1, FASTKD4, BAP1, TTLL12, MTA2, CHMP1A, TWF2, TGS1, SURF4, APEH, FANCC, CLN6, RPUSD1, CAD, PCYT2, CD2BP2, PRPF4, NOL10, CNOT9, LRRC59, THAP4,
SCYL1, DHCR24, PEX10, STIP1, TTLL4, RPUSD2, DDX19B, NUP98, WDR46, CLPB, DBNL, PUF60, ATP6V0D1, RMC1, NUP93, PDCD11, IGHMBP2, GRWD1, DYRK3, MTHFD1, RBM10, ARPIN-AP3S2, NLE1, PYCR3, EIF3D,
TTLL5, SUPV3L1, GMPPB, DNAJB12, PRPF19, ATP6V1B2, ELK1, NOP2, CFL1, GDI2, MAPKAPK3, ARFGAP2, EIF5A, THOP1, CCT3, ELAC2, PIAS4, INTS1, PTDSS1, DERL3, TNIK, SNRNP40, HPDL, VCP, RITA1,
RNF19B, PGAM5, RPL23AP53, UCK2, LRPPRC, PPP2R1A, TMEM201, WDR4, TMEM177, ACAD9, ZNF689, TUBA1C, AMBRA1, ALAS1, L3MBTL2, PRMT1, KDM2B, MFSD2A, TRIM28, STX3, CSF1R, RRP12, PI4K2A, NEU1, IP6K1,
NAIF1, KIF21B, FMNL3, DHCR7, CCDC86, EPHB2, HS1BP3, BAG6, PREB, TRIM27, PSMD3, ACLY, ACTG1, SDHA, IMP4, SNAI3, KDM1A, ACTR5, EIF1AD, INTS5, PIP4P1, TEX10, CMTM7, LIG3, ZNF408,
ASCC2, ARHGAP39, ANAPC1, NUP188, SLC45A3, LAPTM4B, HSPA8, RFWD3, PIK3CD, SAE1, CDK4, SOX7, THEMIS2, HSPA9, THEM6, CTDP1, POLR3A, DNAJA3, SPATA12, CAPN1, POLR1G, PPP1R10, NOCT, VAC14, RP11-613E4.4,
MAP2K2, GUCD1, INTS4, FXR2, ZDHHC22, TUBA1B, ANXA6, NRROS, NOC4L, SNRPA, GRB2, C1orf74, DUS3L, GABPB1, PRPF6, SLC43A3, HMGXB3, FANCE, DPP3, RNF144A, SYMPK, MTMR14, OGDH, IKBKE, RRP1,
ARMC5, NDE1, MVK, SF3B2, JMJD4, DND1P1, PSMD11, KLHL25, PTPRE, EHD4, PPP1CA, NOL6, TRAP1, EXOC7, RRP9, NRARP, XPO5, LETM1, CTD-2583A14.10, LRWD1, CLIP2, IFRD2, CCAR2, RAD51D, DDX49,
SLC39A14, ORC1, MTMR8, DHX16, CCNF, RP11-449H3.3, SMARCB1, ZPR1, PTBP1, ATP5F1B, GEMIN4, RP3-466I7.1, AIMP2, U2AF2, ASPNAT, SEC13, ACTR1A, CALR, TRMT2B, SHMT1, DDX39A, AC241377.1, XRCC5, SMCR8, C1QTNF9B
